Organism: Mus musculus
Source: Rat Genome Database disease ontology annotations
Evidence codes: IAGP association of genotype and phenotype; ISO sequence orthology

Genes annotated directly (1):
- Hamp (hepcidin antimicrobial peptide): IAGP from MouseDO; ISO from CTD; ISO from OMIM; 1 more

Disease: hemochromatosis type 2B
A hemochromatosis type 2 that has material basis in homozygous mutation in the HAMP gene on chromosome 19q13.
Identifier: DOID:0111032
Synonyms: HAMP-RELATED CONDITION; HFE2B
Parent terms: is a hemochromatosis type 2
